# StemCell_Menicanin09_16genes

Organism: Homo sapiens
Source: GeneSigDB
Tissue: Stem Cell
Study organism: Human
Platform: Custom cDNA Array
Source paper: PMID 19224407, Table31

Table 3 Commonly highly expressed genes in bone marrow  adipose tissue and umbilical cord derived MSCs populations compared to fibroblast cell populations

Genes (12):
AGTR1, DDIT4, DLGAP1, ECM2, FN1, GPC4, HOXA5, HOXB6, ID1, LTBP1, NFIB, TM4SF1
